Organism: Mus musculus
Source: Gene Ontology annotations
Aspect: biological process
Evidence codes: IEA electronic annotation; ISO sequence orthology

Genes annotated directly (1):
- Dkk1 (dickkopf WNT signaling pathway inhibitor 1): involved in, IEA; ISO

Further genes annotated to more specific terms (2):
- Mesp1 (mesoderm posterior 1)
- Nanog (Nanog homeobox)

GO term: regulation of endodermal cell fate specification
Any process that mediates the specification of a cell into an endoderm cell.
Identifier: GO:0042663
Synonyms: regulation of endoderm cell fate specification
Parent terms: is a regulation of cell fate specification; is a regulation of endodermal cell differentiation
Regulates: regulates endodermal cell fate specification
Child terms with annotated genes: negative regulation of endodermal cell fate specification (2)
